# fumarylpyruvate hydrolase activity

Organism: Bos taurus
Source: Gene Ontology annotations
Aspect: molecular function
Evidence codes: IEA electronic annotation; ISS sequence or structural similarity

Catalysis of the reaction: fumarylpyruvate + H2O = fumarate + pyruvate + H+.

Genes annotated directly (1):
- FAHD1 (fumarylacetoacetate hydrolase domain containing 1): enables, ISS; IEA

Identifier: GO:0034545
Parent terms: is a hydrolase activity, acting on carbon-carbon bonds, in ketonic substances
